Organism: Mus musculus
Source: Alliance of Genome Resources curated wild-type expression
Aspect: anatomical structure

Genes expressed here (6):
- Cyp17a1 (cytochrome P450, family 17, subfamily a, polypeptide 1): (TS26, immunohistochemistry) PMID:7588260
- D430041D05Rik (RIKEN cDNA D430041D05 gene): (TS25, RNA in situ) PMID:10568747
- Dixdc1 (DIX domain containing 1): (TS25, RNA in situ) PMID:16378754
- Fam107a (family with sequence similarity 107, member A): (TS28, immunohistochemistry) PMID:20298674
- Igf2r (insulin-like growth factor 2 receptor): (TS25, RNA in situ) PMID:1319896
- Th (tyrosine hydroxylase): (TS26, immunohistochemistry) PMID:18570257; (TS26, immunohistochemistry) PMID:22922231

Structure: celiac ganglion
Identifier: EMAPA:19321
Parent terms: is a prevertebral ganglion
